developmental and epileptic encephalopathy 32
Homo sapiens, Alliance of Genome Resources disease annotations

A developmental and epileptic encephalopathy characterized by seizure onset between 5 and 17 months of age resulting in residual neurologic deficits; in some patients seizures may remit or respond to drug treatment, and that has material basis in heterozygous mutation in the KCNA2 gene on chromosome 1p13.

Identifier: DOID:0080416
Synonyms: DEE32; early infantile epileptic encephalopathy 32; EIEE32; KCNA2-related condition; KCNA2-related disorder
Parent terms: is a early infantile epileptic encephalopathy; is a autosomal dominant disease; is a developmental and epileptic encephalopathy
Evidence codes: IAGP association of genotype and phenotype

Associated genes (1):
- KCNA2 (potassium voltage-gated channel subfamily A member 2): implicated, IAGP
